Monocytes, Vaginal
Macaca mulatta, singleCellBase

Subtypes: Monocyte-derived cells
Papers: T_ell-inducing vaccine durably prevents mucosal SHIV infection even with lower neutralizing antibody titers
Tissue: Vaginal

Markers, PMID 32393800 (5):
VCAN, FCGR2A, SERPINB2, CD14, S100A8
